# vocal cord paralysis

Organism: Homo sapiens
Source: Harmonizome dataset HPO Gene-Disease Associations
Set type: phenotype
Association: gene-phenotype associations by mapping disease genes to disease phenotypes
Measurement: association by data aggregation

A loss of the ability to move the vocal folds. (Human Phenotype Ontology, HP_0001605)

Genes (7):
DCTN1, SDHD, SLC52A3, SDHAF2, PMP22, MYCN, SDHC

Link: http://compbio.charite.de/hpoweb/showterm?id=HP:0001605
